Set: DCTD
Species: Homo sapiens
Database: Harmonizome dataset Pathway Commons Protein-Protein Interactions
Description: dCMP deaminase. The protein encoded by this gene catalyzes the deamination of dCMP to dUMP, the nucleotide substrate for thymidylate synthase. The encoded protein is allosterically activated by dCTP and inhibited by dTTP, and is found as a homohexamer. This protein uses zinc as a cofactor for its activity. Two transcript variants encoding different isoforms have been found for this gene. [provided by RefSeq, Jul 2008] (NCBI Entrez Gene Database, 1635)
Link: http://www.ncbi.nlm.nih.gov/gene/1635
Set type: interacting protein
Association: protein-protein associations from low-throughput or high-throughput protein-protein interaction data
Measurement: association by data aggregation

Genes (6):
- CEP76 (centrosomal protein 76)
- ELAVL1 (ELAV like RNA binding protein 1)
- LNX1 (ligand of numb-protein X 1)
- NIF3L1 (NGG1 interacting factor 3 like 1)
- NUDT18 (nudix hydrolase 18)
- UBC (ubiquitin C)
